COPI vesicle coat
Xenopus laevis, Gene Ontology annotations

One of two multimeric complexes that forms a membrane vesicle coat. The mammalian COPI subunits are called alpha-, beta-, beta'-, gamma-, delta-, epsilon- and zeta-COP. Vesicles with COPI coats are found associated with Golgi membranes at steady state.

Identifier: GO:0030126
Synonyms: coatomer
Parent terms: is a vesicle coat; part of Golgi apparatus; part of COPI-coated vesicle membrane
Aspect: cellular component
Evidence codes: IEA electronic annotation

Genes annotated directly: part of, IEA (10):
copa.S, copa.L, copg1.S, arcn1.L, copg1.L, copb1.L, copb1.S, copz1.S, copg2.S, copz1.L
